Gene set: TRAF6 mediated induction of NFkB and MAP kinases upon TLR7/8 or 9 activation
Species: Homo sapiens
Database: Harmonizome dataset Reactome Pathways
Link: http://www.reactome.org/PathwayBrowser/#/R-HSA-975138
Set type: pathway
Association: protein-pathway associations from curated pathways
Measurement: association by literature curation

Genes (86):
CREB1, UBC, MAPKAPK3, RELA, MAP2K4, TYK2, MAPK10, DUSP3, APP, MEF2C, JAK1, PELI3, S100A12, MYD88, S100B, PELI1, NFKB2, MAP2K1, UBE2V1, DUSP7, RPS6KA1, TAB1, UBB, MAP2K6, PPP2CA,
RPS27A, MAP2K7, RPS6KA2, PPP2R1A, NOD2, MEF2A, RPS6KA5, MAPK8, DHX9, UBE2N, ELK1, IL6, MAPK14, ECSIT, IRAK4, TLR9, MAPK9, JUN, IL6ST, CDK1, PELI2, TLR7, MAP2K2, NOD1, HMGB1,
CHUK, JAK2, TLR8, PPP2R5D, PTPN11, MAPK1, UBA52, MAP3K1, MAP3K7, SAA1, MAP2K3, IKBKB, NFKB1, NFKBIB, ATF1, NFKBIA, TAB2, MAPK3, IKBKG, IRAK1, IL6R, MAPKAPK2, PPP2R1B, RIPK2, RPS6KA3,
IRAK2, TAB3, DUSP4, MAPK11, PPP2CB, DUSP6, FOS, MAPK7, ATF2, TRAF6, AGER
